Disease: nonphotosensitive trichothiodystrophy 6
Species: Rattus norvegicus
Database: Rat Genome Database disease ontology annotations
Description: A nonphotosensitive trichothiodystrophy that has material basis in homozygous or compound heterozygous mutation in the GTF2E2 gene on chromosome 8p12.
Identifier: DOID:0111872
Synonyms: trichothiodystrophy-6; TTD6
Parent terms: is a autosomal recessive disease; is a nonphotosensitive trichothiodystrophy
Evidence codes: ISO sequence orthology

Genes annotated directly (1):
- Gtf2e2 (general transcription factor IIE subunit 2): ISO from OMIM; ISO from ClinVar PMID:25741868
